Set: PMC10043000-41598 2023 30904 MOESM1 ESM.docx-1-Down-regulated DEGs 7
Species: Homo sapiens
Database: Enrichr library Rummagene signatures
Study: PMC10043000
Set type: gene sets mined from supplementary tables of open-access papers
Resource: https://rummagene.com/

Labelled down (48):
- AARS1 (alanyl-tRNA synthetase 1)
- AMPH (amphiphysin)
- ANKRD6 (ankyrin repeat domain 6)
- ATP6V1A (ATPase H+ transporting V1 subunit A)
- CD2BP2 (CD2 cytoplasmic tail binding protein 2)
- CX3CL1 (C-X3-C motif chemokine ligand 1)
- DHX16 (DEAH-box helicase 16)
- DNTTIP2 (deoxynucleotidyltransferase terminal interacting protein 2)
- EDC3 (enhancer of mRNA decapping 3)
- EGR2 (early growth response 2)
- EPCAM (epithelial cell adhesion molecule)
- ETFDH (electron transfer flavoprotein dehydrogenase)
- FBXL2 (F-box and leucine rich repeat protein 2)
- FGF12 (fibroblast growth factor 12)
- GOT2 (glutamic-oxaloacetic transaminase 2)
- IP6K2 (inositol hexakisphosphate kinase 2)
- IST1 (IST1 factor associated with ESCRT-III)
- MADD (MAP kinase activating death domain)
- MRPL15 (mitochondrial ribosomal protein L15)
- MRPL48 (mitochondrial ribosomal protein L48)
- MTHFD1 (methylenetetrahydrofolate dehydrogenase, cyclohydrolase and formyltetrahydrofolate synthetase 1)
- NAP1L1 (nucleosome assembly protein 1 like 1)
- NARS1 (asparaginyl-tRNA synthetase 1)
- NEUROD6 (neuronal differentiation 6)
- NMU (neuromedin U)
- NOP10 (NOP10 ribonucleoprotein)
- NT5M (5',3'-nucleotidase, mitochondrial)
- NUDT9 (nudix hydrolase 9)
- OPN3 (opsin 3)
- OSTF1 (osteoclast stimulating factor 1)
- PCYOX1L (prenylcysteine oxidase 1 like)
- PJA1 (praja ring finger ubiquitin ligase 1)
- PPP1R7 (protein phosphatase 1 regulatory subunit 7)
- PTPN3 (protein tyrosine phosphatase non-receptor type 3)
- RAB15 (RAB15, member RAS oncogene family)
- RAB27B (RAB27B, member RAS oncogene family)
- RPL24 (ribosomal protein L24)
- RRAGB (Ras related GTP binding B)
- SF3B5 (splicing factor 3b subunit 5)
- SIRT3 (sirtuin 3)
- SLIT2 (slit guidance ligand 2)
- SNAP25 (synaptosome associated protein 25)
- SPOCK1 (SPARC (osteonectin), cwcv and kazal like domains proteoglycan 1)
- TASP1 (taspase 1)
- TMBIM4 (transmembrane BAX inhibitor motif containing 4)
- UBE2D2 (ubiquitin conjugating enzyme E2 D2)
- UCHL1 (ubiquitin C-terminal hydrolase L1)
- ZBBX (zinc finger B-box domain containing)
